mitochondrial complex V (ATP synthase) deficiency mitochondrial type 1
Homo sapiens, Rat Genome Database disease ontology annotations

A mitochondrial complex V (ATP synthase) deficiency characterized by lactic acidemia, hypotonia, and neurodegenerative disease that has material basis in mutation in mitochondrial gene MTATP6.

Identifier: DOID:0111748
Synonyms: MC5DM1
Parent terms: is a mitochondrial complex V (ATP synthase) deficiency
Evidence codes: IAGP association of genotype and phenotype

Genes annotated directly (1):
- MT-ATP6 (mitochondrially encoded ATP synthase 6): IAGP from ClinVar PMID:16217706
